# cyclin E1-CDK2 complex

Organism: Caenorhabditis elegans
Source: Gene Ontology annotations
Aspect: cellular component
Evidence codes: IBA biological aspect of ancestor; IPI physical interaction

A protein complex consisting of cyclin E1 and cyclin-dependent kinase 2 (CDK2). Cyclins are characterized by periodicity in protein abundance throughout the cell cycle. Cyclin-dependent kinases represent a family of serine/threonine protein kinases that become active upon binding to a cyclin regulatory partner.

Genes annotated directly (2):
- cdk-2 (Cyclin-dependent kinase 2;cyclin-dependent kinase): part of, IPI PMID:22102824
- cye-1 (G1/S-specific cyclin-E): part of, IPI PMID:22102824; IBA

Identifier: GO:0097134
Parent terms: is a cyclin-dependent protein kinase holoenzyme complex
